Organism: Homo sapiens
Source: miEAA, NPInter mature

microRNAs (12):
hsa-miR-129-5p hsa-miR-129-2-3p hsa-miR-375-3p hsa-miR-449a hsa-miR-299-3p hsa-miR-106a-3p hsa-miR-211-3p hsa-miR-34c-5p hsa-miR-665 hsa-miR-219a-5p hsa-miR-495-3p hsa-miR-449b-3p

microRNA set: RP11-890B15.2
